# resistance to chemicals: decreased (isoniazide)

Organism: Saccharomyces cerevisiae S288C
Source: Saccharomyces Genome Database phenotype annotations

Genes whose perturbation gives this phenotype (72):
- ADG3 (SUN family beta-glucan-binding protein ADG3): null, heterozygous diploid, systematic mutation set PMID:14718172
- ATG16 (Atg16p): null, heterozygous diploid, systematic mutation set PMID:14718172
- ATP5 (F1F0 ATP synthase subunit 5): null, heterozygous diploid, systematic mutation set PMID:14718172
- BFR2 (rRNA-processing protein BFR2): null, heterozygous diploid, systematic mutation set PMID:14718172
- CCM1 (Ccm1p): null, heterozygous diploid, systematic mutation set PMID:14718172
- CET1 (polynucleotide 5'-phosphatase): null, heterozygous diploid, systematic mutation set PMID:14718172
- CSR1 (Csr1p): null, heterozygous diploid, systematic mutation set PMID:14718172
- CTT1 (catalase T): null, heterozygous diploid, systematic mutation set PMID:14718172
- DEF1 (DNA damage-responsive RNA polymerase-degradation factor DEF1): null, heterozygous diploid, systematic mutation set PMID:14718172
- DGR2 (Dgr2p): null, heterozygous diploid, systematic mutation set PMID:14718172
- DML1 (Dml1p): null, heterozygous diploid, systematic mutation set PMID:14718172
- DPP1 (bifunctional diacylglycerol diphosphate phosphatase/phosphatidate phosphatase): null, heterozygous diploid, systematic mutation set PMID:14718172
- EAF5 (Eaf5p): null, heterozygous diploid, systematic mutation set PMID:14718172
- ESA1 (NuA4 histone acetyltransferase complex catalytic subunit ESA1): null, heterozygous diploid, systematic mutation set PMID:14718172
- GLN3 (nitrogen-responsive transcriptional regulator GLN3): null, heterozygous diploid, systematic mutation set PMID:14718172
- HEM15 (ferrochelatase HEM15): null, heterozygous diploid, systematic mutation set PMID:14718172
- HRD3 (ubiquitin ligase complex subunit HRD3): null, heterozygous diploid, systematic mutation set PMID:14718172
- HSP82 (Hsp90 family chaperone HSP82): null, heterozygous diploid, systematic mutation set PMID:14718172
- JIP5 (Jip5p): null, heterozygous diploid, systematic mutation set PMID:14718172
- JJJ1 (Jjj1p): null, heterozygous diploid, systematic mutation set PMID:14718172
- KIP2 (Kip2p): null, heterozygous diploid, systematic mutation set PMID:14718172
- KXD1 (Kxd1p): null, heterozygous diploid, systematic mutation set PMID:14718172
- LDB19 (Ldb19p): null, heterozygous diploid, systematic mutation set PMID:14718172
- MAL13 (transcription factor MAL13): null, heterozygous diploid, systematic mutation set PMID:14718172
- MER1 (Mer1p): null, heterozygous diploid, systematic mutation set PMID:14718172
- MGE1 (mitochondrial nucleotide exchange factor MGE1): null, heterozygous diploid, systematic mutation set PMID:14718172
- MRM1 (Mrm1p): null, heterozygous diploid, systematic mutation set PMID:14718172
- MSS4 (1-phosphatidylinositol-4-phosphate 5-kinase): null, heterozygous diploid, systematic mutation set PMID:14718172
- MTE1 (Mte1p): null, heterozygous diploid, systematic mutation set PMID:14718172
- NHA1 (Nha1p): null, heterozygous diploid, systematic mutation set PMID:14718172
- NIT3 (putative hydrolase): null, heterozygous diploid, systematic mutation set PMID:14718172
- NPR2 (nitrogen permease regulating protein NPR2): null, heterozygous diploid, systematic mutation set PMID:14718172
- OAC1 (Oac1p): null, heterozygous diploid, systematic mutation set PMID:14718172
- PBR1 (putative oxidoreductase): null, heterozygous diploid, systematic mutation set PMID:14718172
- PCS60 (Pcs60p): null, heterozygous diploid, systematic mutation set PMID:14718172
- PRP28 (mRNA splicing protein PRP28): null, heterozygous diploid, systematic mutation set PMID:14718172
- RFX1 (Rfx1p): null, heterozygous diploid, systematic mutation set PMID:14718172
- RIM8 (Rim8p): null, heterozygous diploid, systematic mutation set PMID:14718172
- RMP1 (Rmp1p): null, heterozygous diploid, systematic mutation set PMID:14718172
- RNH203 (Rnh203p): null, heterozygous diploid, systematic mutation set PMID:14718172
- RPS0B (40S ribosomal protein uS2 RPS0B): null, heterozygous diploid, systematic mutation set PMID:14718172
- RPS22B (40S ribosomal protein uS8 RPS22B): null, heterozygous diploid, systematic mutation set PMID:14718172
- RPS3 (40S ribosomal protein uS3 RPS3): null, heterozygous diploid, systematic mutation set PMID:14718172
- RPT5 (proteasome regulatory particle base subunit RPT5): null, heterozygous diploid, systematic mutation set PMID:14718172
- RPT6 (proteasome regulatory particle base subunit RPT6): null, heterozygous diploid, systematic mutation set PMID:14718172
- RSC2 (Rsc2p): null, heterozygous diploid, systematic mutation set PMID:14718172
- SBA1 (Hsp90 cochaperone SBA1): null, heterozygous diploid, systematic mutation set PMID:14718172
- SET6 (Set6p): null, heterozygous diploid, systematic mutation set PMID:14718172
- SFL1 (Sfl1p): null, heterozygous diploid, systematic mutation set PMID:14718172
- SPS19 (2,4-dienoyl-CoA reductase (NADPH)): null, heterozygous diploid, systematic mutation set PMID:14718172
- SRL1 (Srl1p): null, heterozygous diploid, systematic mutation set PMID:14718172
- SSP120 (nucleobindin SSP120): null, heterozygous diploid, systematic mutation set PMID:14718172
- SWI6 (transcriptional regulator SWI6): null, heterozygous diploid, systematic mutation set PMID:14718172
- TBF1 (Tbf1p): null, heterozygous diploid, systematic mutation set PMID:14718172
- TLG2 (t-SNARE syntaxin TLG2): null, heterozygous diploid, systematic mutation set PMID:14718172
- TYE7 (Tye7p): null, heterozygous diploid, systematic mutation set PMID:14718172
- UBP13 (ubiquitin-specific protease UBP13): null, heterozygous diploid, systematic mutation set PMID:14718172
- UME6 (DNA-binding transcriptional regulator UME6): null, heterozygous diploid, systematic mutation set PMID:14718172
- XYL2 (D-xylulose reductase XYL2): null, heterozygous diploid, systematic mutation set PMID:14718172
- YGL039W (carbonyl reductase (NADPH-dependent)): null, heterozygous diploid, systematic mutation set PMID:14718172
- YGR219W: null, heterozygous diploid, systematic mutation set PMID:14718172
- YLR046C (uncharacterized protein): null, heterozygous diploid, systematic mutation set PMID:14718172
- YLR255C (uncharacterized protein): null, heterozygous diploid, systematic mutation set PMID:14718172
- YLR349W: null, heterozygous diploid, systematic mutation set PMID:14718172
- YMR196W (uncharacterized protein): null, heterozygous diploid, systematic mutation set PMID:14718172
- YMR290W-A: null, heterozygous diploid, systematic mutation set PMID:14718172
- YNL228W: null, heterozygous diploid, systematic mutation set PMID:14718172
- YOR282W: null, heterozygous diploid, systematic mutation set PMID:14718172
- YOR283W (phosphoglycerate mutase): null, heterozygous diploid, systematic mutation set PMID:14718172
- YOR338W (uncharacterized protein): null, heterozygous diploid, systematic mutation set PMID:14718172
- YPL035C: null, heterozygous diploid, systematic mutation set PMID:14718172
- YPL071C (uncharacterized protein): null, heterozygous diploid, systematic mutation set PMID:14718172

Parent terms: is a resistance to chemicals: decreased
